Organism: Drosophila melanogaster
Source: Alliance of Genome Resources curated wild-type expression

Genes expressed here (18):
- Gr32a (Gustatory receptor 32a): (adult stage, in situ reporter) PMID:24849350
- Gr64f (Gustatory receptor 64f): (adult stage, in situ reporter) PMID:24849350
- Gr39a (Gustatory receptor 39a): (adult stage, in situ reporter) PMID:24849350
- Ir20a (Ionotropic receptor 20a): (adult stage, in situ reporter) PMID:25123314
- Gr36a (Gustatory receptor 36a): (adult stage, in situ reporter) PMID:24849350
- Ir62a (Ionotropic receptor 62a): (adult stage, in situ reporter) PMID:25123314
- Gr5a (Gustatory receptor 5a): (adult stage, in situ reporter) PMID:24849350
- Gr28b (Gustatory receptor 28b): (adult stage, in situ reporter) PMID:24849350
- Gr89a (Gustatory receptor 89a): (adult stage, in situ reporter) PMID:24849350
- Gr61a (Gustatory receptor 61a): (adult stage, in situ reporter) PMID:24849350
- Gr33a (Gustatory receptor 33a): (adult stage, in situ reporter) PMID:24849350
- Ir56a (Ionotropic receptor 56a): (adult stage, in situ reporter) PMID:25123314
- Gr64e (Gustatory receptor 64e): (adult stage, in situ reporter) PMID:24849350
- Ir56b (Ionotropic receptor 56b): (adult stage, in situ reporter) PMID:25123314
- Gr64c (Gustatory receptor 64c): (adult stage, in situ reporter) PMID:24849350
- Ir47a (Ionotropic receptor 47a): (adult stage, in situ reporter) PMID:25123314
- Gr58c (Gustatory receptor 58c): (adult stage, in situ reporter) PMID:24849350
- Gr43a (Gustatory receptor 43a): (adult stage, in situ reporter) PMID:24849350

Structure: mesothoracic tarsal segment 5
Fifth tarsal segment of the mesothoracic leg. Proximally it articulates with the tarsal segment 4, and distally it with the pretarsus.
Identifier: FBbt:00004696
Synonyms: T2 tarsal segment 5
Parent terms: is a mesothoracic tarsal segment; is a tarsal segment 5
